Organism: Rattus norvegicus
Source: miEAA, GO Annotations indirect mature

microRNAs (2):
rno-miR-150-5p rno-miR-1-3p

microRNA set: cell-cell signaling (GO:0007267)
